# MYB3R5 binding targets

Organism: Arabidopsis thaliana
Source: Plant Cistrome DAP-seq (O'Malley et al. 2016)
Assay: DAP-seq on native, methylated leaf genomic DNA
Peaks: 2706
Target rule: peak summit from 1,000 bp upstream to 200 bp downstream of the gene start

Genes with a peak near their start (1223):
CYCB1;1, RCI3, AT2G21670, AT2G17033, AT1G02890, AT3G04220, AT5G11600, LHCB4.1, PHT4;6, AT3G32036, AT3G11402, AT3G27540, APA1, AT5G61450, AT3G43829, HTA7, AT2G32905, AT3G14880, AT3G26115, SCRL11, DGL1, AT3G62080, AT5G40490, AT5G53100, CHLI1,
NF-YB6, AT2G35208, AT4G22860, LTA3, EDA11, AT1G04380, AT1G54930, AT3G26050, AT1G72840, SRPK4, AT5G01910, EMB2369, AT1G49870, AT2G33300, AT2G46787, AT5G15510, AT5G64910, AT5G56480, DAR7, AT3G02190, AT5G40460, SAM1, AT1G04330, AT1G48190, AT1G30020,
ROPGEF3, AT5G15620, ISU2, AT1G14260, AT1G76370, AT5G19120, SK13, FRO4, AT5G60060, ASL5, CYCB2;1, AT1G05220, ERL2, AT4G19770, AT3G14760, AT1G66250, AT3G61560, AT4G02760, AT5G42200, AT5G25520, AT5G45470, AT4G15140, CYP81D3, AT2G25430, AT3G06000,
AT5G05820, AT2G18010, ATRAD17, MEE9, NRPB8A, AT1G31335, AT4G26380, AT2G41410, GSTU7, GATA16, AT2G23690, PS2, AT2G23270, ENODL13, AT1G61660, AT2G47740, PDE337, AT4G10650, AT2G47830, AT2G01680, APK, AT3G19615, AT1G56140, ENODL15, AT5G26070,
CDKD1;3, CSLC6, RPA, AT5G25920, HY5, AT3G22410, AT5G40570, AT1G48830, AT5G55830, AT1G30814, ROP9, AT1G69330, AT2G13350, AT5G66770, AT3G57460, TRM10, IAA14, AT5G51900, ROC1, ET2, WRKY19, ABH1, CSP41A, AT5G40320, AT2G10950,
AT2G21980, EXPA10, AT2G12461, MEE48, AT4G11355, HB-7, AT5G03100, ABCG29, RAN-1, BEN1, AT4G10845, NRT2.2, AT2G38450, IAA9, MIR774a, AT3G46410, AT4G23500, AT3G44700, AT3G60328, AT3G46810, AT5G45475, Phox4, AT3G24760, AT1G69570, AT1G78470,
CRR4, SDH2-2, AT3G02200, NG1, CYP81F3, AT5G13100, AT2G31810, ABR1, PORA, AT3G49200, XK-1, TCP3, GG1, AT4G17000, AT1G67890, ENODL16, AT1G05785, CRK31, XTH9, CSLD5, AT3G62190, MIR166f, WRKY33, AT4G37880, AT5G38197,
YSL4, AT2G36560, AT5G44590, TUB7, DL1, AT2G27460, AT5G08415, AT5G42330, AT4G10000, BOR5, AT1G72850, AT1G50720, CM3, AT2G01630, AT2G20590, AT4G35725, AT1G19880, AT5G45690, ICK5, AT1G03240, AT5G66650, BAT1, CYP78A9, AT3G17430, AT3G06520,
AT5G59970, AT4G18950, AT3G04700, AT3G03290, TET9, ATDUF1, CDC20.1, AT5G19270, AT4G03600, AT5G03660, AT1G73660, AT4G01865, AT4G24610, AT4G27980, AT1G15140, AT1G54020, EMB3011, DRP5A, TAP38, AT4G33490, AT3G28640, FLN2, AT2G28620, AT3G44100, AT3G15548,
AT3G02650, PSK4, AT3G49150, AT3G29195, NET3A, AT2G20950, PDV1, MIPS1, AT5G67488, CYP98A3, PXY, AT2G25312, ECT10, AT3G60420, AT5G49380, IQD31, AT1G16100, SAUR36, AT1G77620, AT1G32920, AAC1, CYCB2;4, AT1G78865, AT1G53025, AT4G01350,
AT1G15630, AT3G16300, AT4G20820, ATMDAR2, AT5G41850, AT1G62333, AGL89, AT4G01860, DAN1, NTMC2T5.1, AT5G48560, BTI2, LBD23, CYCB2;2, CAK4, AT5G17140, AT4G01730, AT2G45530, AT1G10652, AT1G68526, AT3G12870, AT3G01230, AT1G70480, AT4G02325, AT1G76980,
AT3G49840, AT1G30860, GLIP2, AT4G40042, LON2, AT4G11040, SUS2, AT1G19110, AT1G68340, AT5G44060, ABA2, AGD6, AT2G40520, AT5G44090, AT1G76640, AT3G09980, AT5G52770, 3xHMG-box1, AT3G05110, AT5G10410, AT4G03115, AT3G17460, AT1G67920, ACR3, AT5G64380,
AT3G15550, NUDX15, AT1G18550, RPA32B, WOX14, AT1G67590, PGP1, AT2G37140, GolS2, AUR2, ANX1, AT5G44040, PG2, AT3G62070, AT3G13662, BRX-LIKE3, AT1G67035, RAC2, BIN4, FUT6, YSL6, AT1G26490, AT4G29950, MKK9, AT2G20940,
NAC077, RR3, ARO1, AT3G30300, AT5G66550, AT2G14378, AT3G51720, PDH-E1 ALPHA, SPL12, SETH5, UNE18, ILR3, AT1G72620, GLP7, UBC19, AT3G21940, AT5G04710, AT1G20470, sks8, CDC20.2, EMB2279, TRM12, PHT4;1, AGL54, MIR157b,
AT1G19240, ROPGEF2, AT1G18560, MIR865, AT3G52920, AT1G15730, BETA-VPE, UBC25, AT5G55180, AT1G15320, WRKY17, AT5G37950, AT1G48840, AT2G42320, AT4G13180, UVI4-LIKE, AT2G28140, AT5G54880, GAD3, SDG2, TGA1, HMG1, AT4G14240, AT3G42725, AT5G48460,
AT5G48360, AT3G28660, UBQ10, AT3G22970, APEM9, AT5G46873, AT3G63400, AT5G13845, AT2G45600, AT4G37710, AT2G44120, GTE8, AT1G11915, AT5G07152, NAKR2, AT3G28620, AT3G06700, AT5G53310, AFB2, AT5G22430, BLI, AT5G12880, OASC, CPK5, AT4G13710,
AT5G37450, ABCB6, DPL1, RS31, ROPGEF14, AT5G04700, AT2G46190, ALATS, AT4G02800, AT3G53730, AT2G35820, AT2G28625, AOP1, AT4G01960, AT5G15500, CDA1, GR-RBP6, MAD2, AT1G18050, AT1G03350, AT3G56460, MAKR6, CYP71A19, AT1G02813, AT3G02120,
REV3, HCF164, LCD, UBC2, AT3G60690, AT1G72250, AT5G07572, bZIP44, AT1G06890, AT1G65710, AT5G45840, AT3G49630, MRLK, GER1, ROPGEF6, GPAT8, AT4G37895, AT3G54060, GTE7, LPD1, AT4G15980, AT4G02840, VTE1, AT1G29000, HIK,
AT3G47543, KCS5, AT3G57890, FUT8, AT4G13170, AT5G41140, AT3G53380, AT5G52780, AT2G42110, MYB3R-3, AT4G10010, AT4G40040, AT5G53050, NAC080, AT2G44760, AT1G64210, CYP716A2, XPB1, VPS2.2, DiT1, KRP6, CHIL, AT5G44050, AT1G52870, AT5G25510,
AT4G37210, AT1G28160, AT5G65470, HON5, AT3G51280, CALS1, SLP2, HA1, p24beta2, AT2G43110, AT4G17480, HPR, AT3G48210, AT2G21680, RL3, NRPA2, AGP4, AT2G41225, CYP71A14, AT3G15720, AT2G43150, HSA32, AT3G07320, AT3G02930, QRT3,
AT1G76910, AT5G02530, AT1G79720, AT5G03880, PDCB4, FAS2, AT5G66370, PPK1, ATXRCC1, CYP94D1, Y14, G6PD5, AGL93, AT2G47280, DUR3, AT1G60070, AT3G21620, AT3G52110, TES, AT4G35730, AT4G01130, AT4G14600, AT4G10500, AT1G60010, UBC22,
AT3G27210, MYB49, OXA1, AT3G01270, AT5G65180, AT1G52810, RRP41, AGAL1, AT1G11360, AT4G04320, DBE1, AT1G69190, AT1G33850, AT2G21300, AT1G28135, AT3G01010, AT1G10090, AT5G37010, AT5G24610, CNGC9, AT5G50310, AT5G11970, IPK2a, AT1G75640, SYP112,
AT4G39060, AGL97, AT3G48480, TET17, AT5G03330, PS1, AT3G01060, WOX10, AT1G63510, AT3G04545, AT1G09460, AT3G50560, AT2G34190, MAT3, NHL2, ATBFRUCT1, KCS18, AT2G42970, AT5G48310, LACS7, AT5G38490, AT3G45880, AT4G32765, AT5G10310, AT5G47160,
LEJ2, AT2G39040, AT1G32730, RRP4, TRM5, VPS35A, AT5G03870, AT1G22160, AT1G03710, MAKR3, RbcX1, NPSN13, AT5G25240, AT3G58110, AT3G05165, GAF1, AT1G01710, AT1G12080, AT2G32630, OPT4, AT1G02110, AT2G34186, ATN, AT5G08250, NACA3,
AT5G57700, AT5G14730, AT5G16450, AT5G09800, GSL12, AT4G20430, AT1G26290, APX5, PME5, AT2G01010, AT1G23037, AT2G30350, AT1G23710, AT5G46500, AT3G04990, AT3G51230, AT2G27090, ENODL12, EMB1241, AT4G01245, AT1G77885, HIPP21, ARF8, AT5G24650, AT2G38090,
MC4, emb1473, AT2G23530, OPT6, AT5G19110, AT2G30050, IAA6, AT1G25240, XT1, AT1G30690, AT2G38070, TAP46, AT4G30500, AT4G18570, AT4G19980, AT5G02670, AT4G30490, GBF3, AT1G15330, AGP7, PGIP1, MC5, AT1G35510, AT1G07473, CYC1BAT,
AT2G29880, SBE2.2, AT2G42300, AT5G40645, ADS1, SYP111, RAN2, GTE2, OPT1, AT1G67340, AT2G05920, UBC5, CRN, ATCSLC08, EDA32, SD1-29, ERL1, AGL66, AT1G02810, ACO2, FRS4, AT1G24010, AT2G22610, AT1G08210, ATH9,
AT4G13918, AT5G65580, TTN1, SCRM2, MPK2, AT1G07190, TRM27, SVL2, AT1G16025, AT5G48990, NAGS1, WRKY21, SAP130b, AT4G01230, AGL53, UBC32, ZIP2, UBC10, AT5G58450, AT1G21920, AT3G56810, CYCA1;1, STOP1, GILT, AT3G10310,
AT2G19090, CYCB1;3, AT5G66607, ftsh7, FBS1, AT5G18200, AT1G06148, AT2G24580, AT3G05152, SCAMP4, ATSAC1B, ACR7, P4H2, AT3G07620, UGT76E12, ROC3, CDT1B, AT2G39280, BPS2, CDKD1;1, VHA-E3, CDEF1, HAI1, AT4G17840, AT2G37070,
AGP1, PnsB2, ARF9, WOX13, AGP17, RPS15AD, AT5G61190, MRH1, AT3G05560, LYM3, AT1G26270, WIP2, AT1G77660, AT5G47920, AT3G50337, CAB1, AT3G03680, AT1G70944, CMPG1, AT3G13770, MDAR1, LHCB5, AT5G66950, AT3G60750, RS2Z33,
AT5G26600, AT2G20790, CYP702A2, AT1G20540, AT2G42975, AT2G20250, ARF10, ATL43, AT1G69526, AT1G19320, AT3G59440, AT5G03360, AT5G23830, RR19, AT1G23790, BGLU15, AT4G34960, AT3G45420, AT5G24570, AT4G03120, AT3G01750, AT1G50270, AT1G75388, AT3G01980, SAC3B,
DIN10, CSY5, AT3G62850, AT4G08210, AT4G14330, AT3G12880, AT5G01732, AT1G78620, BAP2, AT3G63020, AT1G53640, CKX7, FU, AT1G63520, AT4G29103, AT4G36230, AT4G34730, AT4G28430, LBD24, AT1G66910, AT5G66330, AT1G67570, AT2G09970, AT3G53390, UBC35,
AT3G18773, CYP710A1, MBR2, GSA1, AT1G04030, IRX14, AT1G65080, AT5G01420, AT5G05830, AT2G19920, AT4G24050, PYL11, EXPA12, PRR9, AT5G57950, ILR1, AT1G13850, AT2G20070, scpl3, GATL10, DOF6, MLS, LACS1, AT1G79620, AT1G32860,
YUC10, SDD1, AT3G60897, AT2G14290, AT4G08170, AT2G46192, AT5G02680, AT5G03700, AT5G50740, AT5G52901, PFA-DSP1, MYB73, AT5G27560, GSL1, AT1G09310, AT1G01880, AT4G14320, DGK4, AT3G44850, ACR6, AT1G63300, AT1G72410, AT5G46900, AT3G46020, COAD,
AT5G45700, AT3G28530, ROT4, EDE1, RD28, AT1G67910, AT4G21903, AT1G06480, AT1G53980, FMO GS-OX3, AT3G51930, EDA18, AT2G01023, AT1G24360, TT12, AOC1, TPX2, AT3G06778, AT4G31360, PDCB5, AT3G44870, AT4G28450, AT5G01542, AT5G27440, CLV1,
PLE, HEMG2, F3H, AT1G76994, ARF11, EDL2, AT5G55670, AT4G01610, AT3G23040, AT3G23600, AT1G30080, AT1G69350, AT3G25970, AT5G42370, KTF1, AT5G02090, AT3G22968, TWD1, AT5G26060, AT1G51405, CLE16, AT4G02320, AT5G54569, AT1G12450, AT3G21351,
AT1G03200, SE, AT4G37022, CPK16, AT4G09060, AT5G46595, CYP94B2, RBP1, AT3G04350, AT2G17860, AT5G64130, AT4G10370, PP2CA, AT4G05310, KLCR2, GA20OX3, HTB11, AT3G41979, TBL4, AT5G65260, CCR2, AT2G01640, AT1G07476, RAB28, MYB85,
SK12, AT2G09990, ALMT6, AT5G63370, AT5G23400, AT5G48605, AT3G24850, AT2G30020, AT2G02498, CYP81K2, ARR15, CGA1, AT3G29033, LCBK2, AT4G32820, AT1G76460, AT4G28370, ATCS, TPR10, AT5G56260, AT4G36660, BT4, AT1G35340, OXA1L, AT1G74060,
GBF2, AT4G38060, HA2, KDTA, GC4, AT5G40750, MORF9, AT3G04360, WLIM1, AT4G14290, AT3G25950, AT1G70340, MK, AT1G33930, AT2G47360, AT4G29260, ELO3, AT5G45560, NHX1, AT5G44375, AT4G13790, AT5G65609, AT2G27389, EMB2758, AT1G52130,
PIP5K3, AT1G62780, AT5G25230, AT3G62120, AT2G43580, AT1G07560, CPR1, BTI3, AT1G17360, AT5G16990, ING1, ELIP1, DFL1, AT1G25510, AT4G02010, AT5G10590, AT1G52860, BUBR1, AT2G05330, CYP81D4, AT4G14300, CDKB2;2, SCAR4, AUR1, AT2G22270,
AT2G24240, AT3G05990, AT1G72510, AAC2, AT5G37940, AAE2, RAC3, AT3G55230, AT3G62180, AT1G04425, AT5G38500, AT5G24620, MAP2A, AT3G16280, AT3G04960, AT5G55520, AT5G67050, GGH3, AT1G66220, SEC14, XW6, RST1, ENODL3, GR1, AT5G56120,
AT3G16600, AT3G02610, AT3G46668, TTL4, AT3G44710, GXM3, PMM, AT1G02290, ACX4, AT3G02645, KINESIN-12B, DUF2, GGH2, ENODL14, AT2G46375, AT1G53935, AT1G59570, AT1G07550, CDC20.3, AT4G30130, STP1, LECRKA4.1, AT2G45780, AT3G48940, AT3G53320,
AT1G04680, AT4G01575, AT3G62710, AT5G48770, MAPR3, AT2G30930, AT5G05800, AT1G63100, AT2G17525, AT2G32910, AT4G39672, MIR833a, AT1G10980, AT5G66340, AT2G33255, AT2G37362, AT5G23700, AT3G14190, CYCB1;4, AT3G59765, AT4G01290, AT1G78410, AT5G23910, AT2G25890, WRKY39,
ATLP-1, ENOC, AT1G16630, EXPB2, AT4G31830, AT3G03773, AT5G24050, AT1G76670, AT3G02640, RABA4a, AT4G22120, AT5G16250, AIG2, AT4G30150, ADG1, MIR859, CYP71B24, RDR2, KAPP, AT5G38300, CRF6, AT4G16745, PnsB5, AT1G68350, AT2G45434,
BRL3, UBP10, AT4G01340, AT3G11490, AT1G15150, AT4G26370, PIP2;8, ELF9, AT1G02600, PEN2, AT4G28230, DAZ3, GATA29, AT3G27970, AT3G55430, AT5G24352, AT3G61118, HVA22B, TRZ1, AGO3, AT3G60320, AT3G53330, AT5G27550, HVA22J, BGAL11,
MIR827, AT1G05575, AT3G02840, AT5G10400, MAPKKK14, PHO2, AT3G01015, MYB114, AT4G28460, VDAC1, AT3G15890, AT1G02300, RUS5, AT5G18190, PIP1;4, PLP4, HSP60, AT4G18490, AGP20, GR, AT1G19490, ELI3-1, AT3G07700, AT2G16270, AT5G52710,
AT3G49142, AT4G12115, AT1G09360, AT1G30600, QWRF6, EDA2, IAA1, AT3G56470, MIR393b, bZIP42, ABCB17, AT5G54000, TRB1, PQL3, MAP1B, AT3G14185, CAT6, AT3G53070, AT1G01830, ARLA1C, CDC20.5, AT3G22040, AT1G53600, OTP43, RABA1f,
AT1G53950, CYCB2;3, SDG35, AT1G80280, IMK2, AT3G27968, AT2G37320, AT1G69340, AT5G15610, AT1G64760, AT3G47550, AT5G14480, CRK3, SDG37, CRF1, AT4G26660, ENODL4, AT1G75650, CML38, NF-YC3, AT5G59930, AT4G04980, MYB107, CML42, AT2G25310,
AT1G51370, AT2G14846, AT2G39530, AT5G41860, AT4G03610, UBC20, AT1G78400, STN8, AT1G77060, EXPB3, DXPS1, GH9B7, AT4G29780, AT4G24265, MYB3R-4, PGM, AT4G25300, AT3G14750, AT5G39960, ASN3, GulLO4, AT2G41710, AT1G15740

Family: MYB
GEO sample: GSM1925444
